# UDP-N-acetylgalactosamine transmembrane transport

Organism: Mus musculus
Source: Gene Ontology annotations
Aspect: biological process
Evidence codes: IEA electronic annotation

The directed movement of UDP-N-acetylgalactosamine into, out of or within a cell, or between cells, by means of some agent such as a transporter or pore. UDP-N-acetylgalactosamine is a substance composed of N-acetylgalactosamine, a common structural unit of oligosaccharides, in glycosidic linkage with uridine diphosphate.

Genes annotated directly (2):
- Slc35d2 (solute carrier family 35, member D2): involved in, IEA
- Slc35d1 (solute carrier family 35 (UDP-glucuronic acid/UDP-N-acetylgalactosamine dual transporter), member D1): involved in, IEA

Identifier: GO:0015789
Parent terms: is a pyrimidine nucleotide-sugar transmembrane transport
